Gene list: SFK1
Species: Saccharomyces cerevisiae
Database: YeastEnrichr library PPI Hubs BioGRID 2018
Set type: interaction partners of the named gene

Genes (55):
ARF3 BEM1 CCR4 DHH1 DUR3 FLC1 FLC2 FMP45 FTR1 GPA2 GPX2 HEK2 HNM1 HSP30 HXT1 HXT5 INA1 KSP1 MEP1 MEP3 MID2 MPT5 MSC3 MUP1 NAB2
PDR12 PDR5 PLM2 POR1 PPZ1 PST2 PUF2 QDR2 RFS1 RIM1 SDS23 SFK1 SLM1 SNQ2 STT4 SWE1 SYP1 TCB3 TPO1 TPO2 TPO3 TPO4 VHT1 WSC2 YBL029C-A
YGL108C YGR130C YLR326W YOR1 YVH1
